Organism: Xenopus tropicalis
Source: Alliance of Genome Resources disease annotations
Evidence codes: IEA electronic annotation

Associated genes (129):
- abca1 (ATP binding cassette subfamily A member 1): marker via orthology, IEA based on Abca1 (Rno)
- abcg8 (ATP binding cassette subfamily G member 8): implicated via orthology, IEA based on ABCG8 (Hsa)
- acaca (acetyl-CoA carboxylase alpha): marker via orthology, IEA based on Acaca (Rno)
- acacb (acetyl-CoA carboxylase beta): marker via orthology, IEA based on Acacb (Rno)
- acot2 (acyl-CoA thioesterase 2): implicated via orthology, IEA based on Acot1 (Rno)
- acp1 (acid phosphatase 1): implicated via orthology, IEA based on ACP1 (Hsa)
- ada (adenosine deaminase): marker via orthology, IEA based on Ada (Rno)
- ada.2 (adenosine deaminase, gene 2): marker via orthology, IEA based on Ada (Rno)
- adipoq (adiponectin, C1Q and collagen domain containing): implicated via orthology, IEA based on ADIPOQ (Hsa) | marker via orthology, IEA based on Adipoq (Rno)
- ahr (aryl hydrocarbon receptor): marker via orthology, IEA based on Ahr (Rno)
- ahsg (alpha-2-HS-glycoprotein): marker via orthology, IEA based on AHSG (Hsa)
- alb (albumin): implicated via orthology, IEA based on Alb (Rno)
- alpl (alkaline phosphatase, liver/bone/kidney): marker via orthology, IEA based on Alpl (Rno)
- apcs.2 (amyloid P component, serum, gene 2): marker via orthology, IEA based on Crp (Rno)
- apcs.3 (amyloid P component, serum gene 1): marker via orthology, IEA based on Crp (Rno)
- apoa1 (apolipoprotein A-I): marker via orthology, IEA based on Apoa1 (Rno) | implicated via orthology, IEA based on APOA1 (Hsa)
- apoa4 (apolipoprotein A4): implicated via orthology, IEA based on APOA4 (Hsa)
- apoa5 (apolipoprotein A5): implicated via orthology, IEA based on APOA5 (Hsa) | marker via orthology, IEA based on Apoa5 (Rno)
- apob (apolipoprotein B): implicated via orthology, IEA based on APOB (Hsa) | marker via orthology, IEA based on Apob (Rno)
- apoc1 (apolipoprotein C-I): marker via orthology, IEA based on APOC1 (Hsa)
- apoe (apolipoprotein E): implicated via orthology, IEA based on APOE (Hsa); IEA based on Apoe (Rno)
- apoh (apolipoprotein H): marker via orthology, IEA based on APOH (Hsa)
- bche (butyrylcholinesterase): marker via orthology, IEA based on BCHE (Hsa)
- casp3.2 (caspase 3, gene 2): marker via orthology, IEA based on Casp3 (Rno)
- casp9 (caspase 9): marker via orthology, IEA based on Casp9 (Rno)
- cd36 (CD36 molecule (CD36 blood group)): implicated via orthology, IEA based on CD36 (Hsa)
- cd36l (CD36 molecule (thrombospondin receptor)-like): implicated via orthology, IEA based on CD36 (Hsa)
- cd40 (CD40 molecule, TNF receptor superfamily member 5): marker via orthology, IEA based on Cd40 (Rno)
- cd40lg (CD40 ligand (TNF superfamily, member 5, hyper-IgM syndrome)): marker via orthology, IEA based on CD40LG (Hsa), Cd40lg (Rno)
- cftr (cystic fibrosis transmembrane conductance regulator): implicated via orthology, IEA based on CFTR (Hsa)
- cpb2 (carboxypeptidase B2): marker via orthology, IEA based on CPB2 (Hsa)
- crp.1 (C-reactive protein, pentraxin-related, gene 1): marker via orthology, IEA based on Crp (Rno)
- crp.2 (C-reactive protein, pentraxin-related, gene 2): marker via orthology, IEA based on Crp (Rno)
- cyp1a1 (cytochrome P450 family 1 subfamily A member 1): marker via orthology, IEA based on Cyp1a1 (Rno)
- cyp51a1 (cytochrome P450 family 51 subfamily A member 1): marker via orthology, IEA based on Cyp51 (Rno)
- cyp7a1 (cytochrome P450 family 7 subfamily A member 1): marker via orthology, IEA based on Cyp7a1 (Rno)
- dgat2 (diacylglycerol O-acyltransferase 2): marker via orthology, IEA based on Dgat2 (Rno)
- f3 (coagulation factor III (thromboplastin, tissue factor)): marker via orthology, IEA based on F3 (Hsa)
- f7 (coagulation factor 7 (serum prothrombin conversion accelerator)): marker via orthology, IEA based on F7 (Hsa), F7 (Rno)
- fabp2 (fatty acid binding protein 2): implicated via orthology, IEA based on FABP2 (Hsa)
- fasn (fatty acid synthase): marker via orthology, IEA based on Fasn (Rno)
- fgf2 (fibroblast growth factor 2): marker via orthology, IEA based on FGF2 (Hsa)
- g6pd (glucose-6-phosphate dehydrogenase): marker via orthology, IEA based on G6pd (Rno)
- gckr (glucokinase regulator): implicated via orthology, IEA based on GCKR (Hsa)
- gfpt1 (glutamine--fructose-6-phosphate transaminase 1): marker via orthology, IEA based on Gfpt1 (Rno) | implicated via orthology, IEA based on GFPT1 (Hsa)
- gnb3 (guanine nucleotide binding protein (G protein), beta polypeptide 3): implicated via orthology, IEA based on GNB3 (Hsa)
- gpam (glycerol-3-phosphate acyltransferase, mitochondrial): marker via orthology, IEA based on Gpam (Rno)
- gpx3 (glutathione peroxidase 3): implicated via orthology, IEA based on GPX3 (Hsa)
- gsr (glutathione reductase): implicated via orthology, IEA based on Gsr (Rno)
- hmbs (hydroxymethylbilane synthase): marker via orthology, IEA based on HMBS (Hsa)
- hmgcr (3-hydroxy-3-methylglutaryl-CoA reductase): marker via orthology, IEA based on Hmgcr (Rno) | implicated via orthology, IEA based on HMGCR (Hsa), Hmgcr (Rno)
- hnf1a (HNF1 homeobox A): implicated via orthology, IEA based on HNF1A (Hsa)
- hnf4a (hepatocyte nuclear factor 4 alpha): implicated via orthology, IEA based on HNF4A (Hsa)
- hsd11b1 (hydroxysteroid (11-beta) dehydrogenase 1): marker via orthology, IEA based on Hsd11b1 (Rno)
- hspd1 (heat shock protein family D (Hsp60) member 1): implicated via orthology, IEA based on HSPD1 (Hsa)
- il1b (interleukin 1 beta): marker via orthology, IEA based on IL1B (Hsa)
- il6st (interleukin 6 cytokine family signal transducer): implicated via orthology, IEA based on Il6st (Rno)
- irf9 (interferon regulatory factor 9): marker via orthology, IEA based on Irf9 (Rno)
- itgad (integrin subunit alpha D): marker via orthology, IEA based on ITGAM (Hsa)
- itih4 (inter-alpha-trypsin inhibitor heavy chain family member 4): implicated via orthology, IEA based on ITIH4 (Hsa)
- kl (klotho): implicated via orthology, IEA based on Kl (Rno)
- lamc1 (laminin subunit gamma 1): implicated via orthology, IEA based on LAMC1 (Hsa)
- lcat (lecithin-cholesterol acyltransferase): implicated via orthology, IEA based on Lcat (Rno)
- ldlr (low density lipoprotein receptor): marker via orthology, IEA based on LDLR (Hsa), Ldlr (Rno) | implicated via orthology, IEA based on Ldlr (Rno)
- ldlrap1 (low density lipoprotein receptor adaptor protein 1): implicated via orthology, IEA based on LDLRAP1 (Hsa)
- lep (leptin): implicated via orthology, IEA based on Lep (Rno)
- lepr (leptin receptor): implicated via orthology, IEA based on Lepr (Rno)
- lipc (lipase C, hepatic type): implicated via orthology, IEA based on LIPC (Hsa), Lipc (Rno) | marker via orthology, IEA based on LIPC (Hsa)
- lipe (lipase, hormone-sensitive): implicated via orthology, IEA based on Lipe (Rno)
- LOC100485927 (toll-like receptor 2 type-2): marker via orthology, IEA based on TLR2 (Hsa)
- LOC100487769 (C-reactive protein): marker via orthology, IEA based on Crp (Rno)
- LOC100489587 (C-reactive protein): marker via orthology, IEA based on Crp (Rno)
- LOC100489659 (C-reactive protein): marker via orthology, IEA based on Crp (Rno)
- LOC100489750 (C-reactive protein): marker via orthology, IEA based on Crp (Rno)
- LOC100490829 (C-reactive protein): marker via orthology, IEA based on Crp (Rno)
- LOC100494295 (cholinesterase): marker via orthology, IEA based on BCHE (Hsa)
- LOC100494645 (C-reactive protein): marker via orthology, IEA based on Crp (Rno)
- LOC100498625 (acyl-coenzyme A thioesterase 5): implicated via orthology, IEA based on Acot1 (Rno)
- LOC101730495 (C-reactive protein): marker via orthology, IEA based on Crp (Rno)
- LOC101735096 (integrin alpha-D): marker via orthology, IEA based on ITGAM (Hsa)
- LOC105946938 (interleukin-1 beta-like): marker via orthology, IEA based on IL1B (Hsa)
- LOC108644479 (C-reactive protein): marker via orthology, IEA based on Crp (Rno)
- LOC116407803 (integrin alpha-M-like): marker via orthology, IEA based on ITGAM (Hsa)
- lpl (lipoprotein lipase): implicated via orthology, IEA based on LPL (Hsa), Lpl (Rno); IEA based on LPL (Hsa)
- lta (lymphotoxin alpha): implicated via orthology, IEA based on LTA (Hsa)
- MGC108147 (MGC108147 protein): marker via orthology, IEA based on Crp (Rno)
- mif (macrophage migration inhibitory factor): marker via orthology, IEA based on Mif (Rno)
- mlxipl (MLX interacting protein like): implicated via orthology, IEA based on MLXIPL (Hsa) | marker via orthology, IEA based on Mlxipl (Rno)
- mlycd (malonyl-CoA decarboxylase): marker via orthology, IEA based on Mlycd (Rno)
- mmp9.2 (matrix metallopeptidase 9 gene 2): marker via orthology, IEA based on MMP9 (Hsa)
- mtor (mechanistic target of rapamycin kinase): implicated via orthology, IEA based on Mtor (Rno)
- mttp (microsomal triglyceride transfer protein, gene 1): marker via orthology, IEA based on Mttp (Rno)
- ndufb6 (NADH:ubiquinone oxidoreductase subunit B6): marker via orthology, IEA based on Ndufb6 (Rno)
- nos3 (nitric oxide synthase 3): marker via orthology, IEA based on Nos3 (Rno)
- npy (neuropeptide Y): implicated via orthology, IEA based on NPY (Hsa)
- nr4a1 (nuclear receptor subfamily 4 group A member 1): implicated via orthology, IEA based on Nr4a1 (Rno)
- ntm (neurotrimin): implicated via orthology, IEA based on NTM (Hsa)
- pappa (pappalysin 1): marker via orthology, IEA based on PAPPA (Hsa)
- pde5a (phosphodiesterase 5A): implicated via orthology, IEA based on Pde5a (Rno)
- pklr (pyruvate kinase L/R): marker via orthology, IEA based on Pklr (Rno)
- pon2 (paraoxonase 2): marker via orthology, IEA based on Pon1 (Rno) | implicated via orthology, IEA based on PON1 (Hsa), Pon1 (Rno)
- ppargc1a (PPARG coactivator 1 alpha): marker via orthology, IEA based on Ppargc1a (Rno)
- ppargc1b (peroxisome proliferator-activated receptor gamma, coactivator 1 beta): marker via orthology, IEA based on Ppargc1b (Rno)
- rbp4 (retinol binding protein 4): marker via orthology, IEA based on RBP4 (Hsa)
- rgn (regucalcin): implicated via orthology, IEA based on Rgn (Rno)
- rps12 (ribosomal protein S12): marker via orthology, IEA based on Rps12 (Rno)
- scap (SREBF chaperone): marker via orthology, IEA based on Scap (Rno)
- scd (stearoyl-CoA desaturase (delta-9-desaturase)): marker via orthology, IEA based on Scd (Rno)
- sdc1 (syndecan 1): implicated via orthology, IEA based on Sdc1 (Rno)
- serpinc1 (serpin peptidase inhibitor, clade C (antithrombin), member 1): marker via orthology, IEA based on Serpinc1 (Rno)
- serpinf2 (serpin peptidase inhibitor, clade F (alpha-2 antiplasmin, pigment epithelium derived factor), member 2): marker via orthology, IEA based on SERPINF2 (Hsa), Serpinf2 (Rno)
- smarcd1 (SWI/SNF related BAF chromatin remodeling complex subunit D1): marker via orthology, IEA based on Smarcd1 (Rno)
- sod2 (superoxide dismutase 2): implicated via orthology, IEA based on SOD2 (Hsa)
- sod3 (superoxide dismutase 3): implicated via orthology, IEA based on SOD3 (Hsa)
- srebf1 (sterol regulatory element binding transcription factor 1): marker via orthology, IEA based on Srebf1 (Rno)
- srebf2 (sterol regulatory element binding transcription factor 2): marker via orthology, IEA based on SREBF2 (Hsa), Srebf2 (Rno) | implicated via orthology, IEA based on SREBF2 (Hsa)
- tgfb1 (transforming growth factor beta 1): implicated via orthology, IEA based on Tgfb1 (Rno)
- tlr2 (toll like receptor 2): marker via orthology, IEA based on TLR2 (Hsa)
- trib1 (tribbles pseudokinase 1): implicated via orthology, IEA based on TRIB1 (Hsa)
- trpm1 (transient receptor potential cation channel subfamily M member 1): implicated via orthology, IEA based on TRPM1 (Hsa)
- txnip (thioredoxin interacting protein): implicated via orthology, IEA based on TXNIP (Hsa)
- vcam1 (vascular cell adhesion molecule 1): marker via orthology, IEA based on Vcam1 (Rno)
- vegfa (vascular endothelial growth factor A): marker via orthology, IEA based on VEGFA (Hsa)
- vegfb (vascular endothelial growth factor B): marker via orthology, IEA based on VEGFA (Hsa)
- vldlr (very low density lipoprotein receptor): marker via orthology, IEA based on Vldlr (Rno)
- XB5810166 (uncharacterized XB5810166): marker via orthology, IEA based on Crp (Rno)
- XB5857568 (provisional ortholog of apolipoprotein A1): implicated via orthology, IEA based on APOA1 (Hsa) | marker via orthology, IEA based on Apoa1 (Rno)
- XB5886928 (uncharacterized XB5886928): marker via orthology, IEA based on Crp (Rno)
- xbp1 (X-box binding protein 1): marker via orthology, IEA based on Xbp1 (Rno)

Further genes annotated to more specific terms (21):
abcg5 usf1 LOC116411755 phkg2 serpine1 vwf cetp phka1 phka2l phkb add1 ghr ephx2 LOC116411567 ppp1r17 lmf1 pcsk9 gk thbd adrb2 LOC100497748

Disease: familial hyperlipidemia
A lipid metabolism disease that is characterized by elevated levels of lipids in the blood.
Identifier: DOID:1168
Synonyms: familial hyperlipoproteinemia; hyperlipemia; hyperlipemias; hyperlipidaemia; hyperlipidemia; lipemia
Parent terms: is a lipid metabolism disorder; is a Dyslipidemias
Child terms with annotated genes: glycogen storage disease IX (4); familial chylomicronemia syndrome (4); hyperlipoproteinemia type V (1); familial combined hyperlipidemia (14); Hypercholesterolemia (19); Hypertriglyceridemia (1); Hyperlipoproteinemias (22)
